Organism: Candida parapsilosis CDC317
Source: Gene Ontology annotations
Aspect: biological process
Evidence codes: IEA electronic annotation

Genes annotated directly: acts upstream of or within, IEA (5):
CPAR2_603660, MRE11, SMC6, CPAR2_301080, RAD50

Further genes annotated to more specific terms (10):
- RAD51 (recombinase)
- MPH1 (3'-5' DNA helicase)
- MCM6 (MCM DNA helicase complex subunit)
- CPAR2_402350 (translocase)
- SMC5 (DNA repair ATPase)
- DLH1 (recombinase)
- RAD10 (Rad10p)
- MMS21 (SUMO ligase)
- CPAR2_101090 (uncharacterized protein)
- RAD1 (ssDNA endodeoxyribonuclease)

GO term: double-strand break repair
The repair of double-strand breaks in DNA via homologous and nonhomologous mechanisms to reform a continuous DNA helix.
Identifier: GO:0006302
Parent terms: is a DNA repair
Child terms with annotated genes: double-strand break repair via homologous recombination (11); DNA double-strand break processing (2); double-strand break repair via single-strand annealing (2); double-strand break repair involved in meiotic recombination (3)
